Disease: syndromic X-linked intellectual disability 94
Species: Mus musculus
Database: Alliance of Genome Resources disease annotations
Description: A syndromic X-linked intellectual disability characterized by moderate intellectual disability with variable occurrence of asthenic body habitus, dysmorphic features, autistic features, macrocephaly, seizures, myoclonic jerks, and hyporeflexia that has material basis in mutation in the GRIA3 gene on chromosome Xq25.
Identifier: DOID:0060823
Synonyms: disrupted sleep-wake cycle with developmental delay and learning difficulty; GRIA3-RELATED CONDITION; MENTAL RETARDATION, X-LINKED, SYNDROMIC 29; mental retardation, X-linked, syndromic, Wu type; MRX94; MRXS29
Parent terms: is a syndromic X-linked intellectual disability
Evidence codes: IEA electronic annotation

Associated genes (1):
- Gria3 (glutamate receptor, ionotropic, AMPA3 (alpha 3)): implicated via orthology, IEA based on GRIA3 (Hsa)
